# GOBP_CALCITONIN_FAMILY_RECEPTOR_SIGNALING_PATHWAY

Organism: Mus musculus
Source: MSigDB 2026.2.Mm, GO biological process

calcitonin family receptor signaling pathway

Members (11):
Calcrl, Calcb, Ramp3, Adm2, Scn11a, Calca, Adm, Ramp2, Ramp1, Iapp, Calcr

Exact source: GO:0097646
